microRNA set: HDAC2
Species: Homo sapiens
Database: miEAA, NPInter mature

microRNAs (29):
hsa-miR-135b-5p, hsa-miR-136-3p, hsa-miR-140-3p, hsa-miR-149-3p, hsa-miR-15b-5p, hsa-miR-16-2-3p, hsa-miR-186-3p, hsa-miR-195-3p, hsa-miR-216a-3p, hsa-miR-31-5p, hsa-miR-330-3p, hsa-miR-342-3p, hsa-miR-369-3p, hsa-miR-374a-3p, hsa-miR-374b-3p, hsa-miR-374c-5p, hsa-miR-382-5p, hsa-miR-424-5p, hsa-miR-4329, hsa-miR-455-3p, hsa-miR-485-3p, hsa-miR-488-3p, hsa-miR-543, hsa-miR-548d-3p, hsa-miR-548x-3p,
hsa-miR-570-3p, hsa-miR-655-3p, hsa-miR-6884-5p, hsa-miR-92a-1-5p
